Organism: Homo sapiens
Source: Enrichr library Rare Diseases AutoRIF Gene Lists
Set type: genes associated with a disease
Resource: https://amp.pharm.mssm.edu/geneshot/

Genes (76):
ADAMTS13, AIP, BAD, BAX, BID, BIRC3, C6, CAD, CASP3, CASP8, CASP9, CCL2, CD4, CD68, CHAD, CHUK, CPE, CPM, CRP, CXCL10, CXCL9, CXCR3, DDT, F3, G6PD,
GAL, GAN, HMOX1, ICAM1, IKBKB, IKBKE, IL1RN, INS, ITCH, KIT, KY, MAF, MAL, MAPDA, MARS1, NFKBIA, NODAL, NOTCH1, PAH, PGF, POLE, POR, PTGS1, PTGS2, PTS,
RARA, RECK, REL, RELA, REN, RHO, RIN2, SACS, SARS1, SCAI, SMAD2, SMAD3, SOD1, SOD2, SRI, STAR, TANK, TDH, TF, TG, TLR4, TNF, TPM3, TTPA, UNG,
VWF

Gene set: Rocky mountain spotted fever
